GO term: transcytosis
Species: Homo sapiens
Database: Gene Ontology annotations
Description: The directed movement of endocytosed material through the cell and its exocytosis from the plasma membrane at the opposite side.
Identifier: GO:0045056
Parent terms: is a vesicle-mediated transport; is a multicellular organismal process
Child terms with annotated genes: antigen transcytosis by M cells in mucosal-associated lymphoid tissue (1); immunoglobulin transcytosis in epithelial cells (4); amyloid-beta clearance by transcytosis (7)
Aspect: biological process
Evidence codes: IBA biological aspect of ancestor; IDA direct assay; IEA electronic annotation; IMP mutant phenotype; ISS sequence or structural similarity; TAS traceable author statement

Genes annotated directly (10):
- AGER (advanced glycosylation end-product specific receptor): involved in, IEA; ISS (occurs in cerebral cortex; has input APP; occurs in endothelium of capillary; occurs in cerebral cortex; has input APP) PMID:12808450; ISS (has input UniProtKB:P12023-PRO_0000000118; occurs in endothelium of capillary; occurs in brain; has start location lumen of blood vessel; has end location parenchyma of central nervous system) PMID:22406537
- FSHR (follicle stimulating hormone receptor): involved in, IEA
- LRP2 (LDL receptor related protein 2): involved in, ISS (has input APP; occurs in choroid plexus epithelial cell; has end location blood serum; has start location cerebrospinal fluid; has input APP)
- VPS35 (VPS35 retromer complex component): involved in, IDA PMID:15247922
- GPIHBP1 (glycosylphosphatidylinositol anchored high density lipoprotein binding protein 1): involved in, ISS PMID:20620994
- LRP1 (LDL receptor related protein 1): involved in, TAS (has input APP) PMID:22293988
- RAB17 (RAB17, member RAS oncogene family): involved in, ISS; IEA
- IGF1R (insulin like growth factor 1 receptor): involved in, IMP (has input IGF1; occurs in choroid plexus epithelial cell; has end location cerebrospinal fluid; has start location blood serum) PMID:16306401
- MFSD2A (MFSD2 lysolipid transporter A, lysophospholipid): involved in, ISS; IEA
- USO1 (USO1 vesicle transport factor): involved in, IBA

Further genes annotated to more specific terms (10):
FCGRT, PIGR, FCMR, CLTC, RAB11A, LRPAP1, RAB11B, GP2, PICALM, RAB5A
